# SLC35B2

Organism: Homo sapiens
Source: Enrichr library BioPlex 2017
Set type: proteins that physically interact with the named protein or belong to its complex
Resource: http://bioplex.hms.harvard.edu/

Genes (16):
- BSCL2 (BSCL2 lipid droplet biogenesis associated, seipin)
- EDEM2 (ER degradation enhancing alpha-mannosidase like protein 2)
- FPR2 (formyl peptide receptor 2)
- HTR3C (5-hydroxytryptamine receptor 3C)
- NRG1 (neuregulin 1)
- SCN3B (sodium voltage-gated channel beta subunit 3)
- SLC15A1 (solute carrier family 15 member 1)
- SLC22A9 (solute carrier family 22 member 9)
- SLC39A12 (solute carrier family 39 member 12)
- SLC39A4 (solute carrier family 39 member 4)
- SLC39A5 (solute carrier family 39 member 5)
- SLC7A1 (solute carrier family 7 member 1)
- SPPL2B (signal peptide peptidase like 2B)
- SYP (synaptophysin)
- TOMM22 (translocase of outer mitochondrial membrane 22)
- YIPF3 (Yip1 domain family member 3)
